FOXH1 (forkhead box H1)
Homo sapiens, ChEA3 tissue library, osteoblast

Content: genes co-expressed with the factor in samples of this tissue

Co-expressed genes (299):
ACADVL, FAM234B, ZNF432, PRSS53, CFAP96, SMIM3, PLXNB3, MNMIP1, CCDC188, ZFYVE28, PPP1R16A, MCFD2, CFAP99, DOK3, ANKZF1, SLC1A1, PPFIA4, ZNF337, ADPGK, TMED4, SEMA4F, SLC8A2, TUBG2, PORCN, RHBDL1,
GCKR, ZSWIM5, SEC61A2, WSB1, UNC119, FCHSD1, KDM3A, VEGFA, ZNF274, NT5E, AK4, CRMP1, STXBP1, SPG7, RNF215, HCG4, ANGPTL6, ZFYVE27, NECTIN4, PLXNA3, ZNF667, MYO18A, SRPK3, RAB17, SPMIP6,
PHF1, FGF2, SNHG28, GTF2IP13, PLOD2, APLP1, FGFR1, ANKRD37, ZNF404, RP11-403F21.4, NOL3, IDS, BHLHE40, SNAPC4, CLK2, PARP3, FNDC4, CLK3, PRKY, NBL1, BNIP3, ICAM2, LCAT, COG1, SLC26A10P,
ECHDC2, SLC9A1, KCTD11, ISLR2, CD68, HOXC10, TMEM234, ADSS1, SACK1H, IQSEC2, KDM4B, GTF2IP12, GSDMB, TMEM63B, NCSTN, GDPD3, DRC4, VARS2, PLA2G15, NPEPPS, PXN, IKBKB, LAT, PABPC1L, LGALS8,
P4HA1, HOXA4, HOXC4, RHBDF1, CCDC24, DZANK1, C8G, HLA-G, NUMB, CMYA5, ANGPTL4, TCAF2P1, JADE1, PPP4R1L, TNK2, PITPNM2, MMP19, GRIPAP1, SLC2A1, CFAP53, MTMR11, SCAND2P, YIPF3, HOOK2, HK2,
SLC9A3, CCDC191, RP11-419C5.2, DCAF5, HFE, SAMD4B, C5orf15, PGRMC2, SNORC, GABBR1, DYNC2I1, EXTL1, CFAP44, SLC38A5, PDCD6IP, GTF2IP20, RPL30P11, TTLL3, RP11-1212A22.4, RUNDC1, GPR146, ACAD11, FER1L4, PPIP5K1, SERPINE2,
SPAG4, NPIPA1, SYNPO, SLC12A4, FHIP1B, ASPH, HOXC6, PLOD1, BLCAP, SNAPC3, RP11-344N10.4, ULK1, FAM219B, PFKL, TM9SF4, DDX41, CERCAM, RPH3AL, SPTBN4, ZNF875, EGLN1, FBLN7, CLBA1, RUNX1, ELOCP21,
ENO3, PRDM1, PFKFB4, ZNF23, TRIM52, ATAT1, RP11-384K6.6, PPP1R3G, TIMP3, RP11-61L23.2, HIF1AN, SH3TC1, NFASC, MAPK13, CTSZ, GPI, SCNN1B, ENO2, NPTX1, ECM1, GRIN1, FST, GYS1, B4GALT1, ZNF692,
EFL1, LENG8, EPN2, POLH, BICDL2, GBE1, ERP44, LXN, S100A1, PLAT, GAS2L2, BTBD19, HLA-DPA1, SPRED3, ANPEP, ZNF117, AP1G2, ATG9B, SEMA7A, FAS, RP11-206L10.2, TMEM131, KCTD9, BMPER, TRAM2,
VAMP1, FAM156A, ZMIZ2, ARLN, B4GALT7, KCNC4, VKORC1, UBL3, CENPT, GNRH1, LDHA, RTKN, CCDC9B, STX16, ACAD10, ADGRL4, DNMBP, BNIP3L, PTPN12, ZSCAN18, PES1P2, EME2, GOLGA8N, IFNE, TEK,
HLA-J, CGB2, SLC2A3, ATP2A3, KRT18P56, ANKMY2, ZNF596, TG, PTTG1IP, LPAR2, DCBLD2, DLX3, TUBA4A, RECQL5, TRPM4, PRKCD, LMLN, NDUFAF7, RP11-93K22.1, KCNN4, LY6G5B, STX1A, RP13-104F24.1, ABCF3, F3,
POFUT2, DNALI1, ACAD8, RP1-152L7.5, ZNF160, SLC35E4, GPR173, TMEM44, COPS7B, EP400P1, SMARCD3, GOLGA8A, RP11-159D12.5, MAPK8IP3, PRKRIP1, TTC31, NRBP2, ACIN1, CCDC74A, CALCOCO1, RP11-392A14.9, RP11-474D14.2, MZF1, ZNF841
